Duplication of renal pelvis
Homo sapiens, Human Phenotype Ontology gene annotations

A duplication of the renal pelvis.

Identifier: HP:0005580
Parent terms: is a Renal duplication; is a Abnormal renal pelvis morphology

Genes with this phenotype in their diseases (13):
- BRCA2 (BRCA2 DNA repair associated): Nephroblastoma (ORPHA:654, frequent)
- CTR9 (CTR9 component of Paf1/RNA polymerase II complex): Nephroblastoma (ORPHA:654, frequent)
- DIS3L2 (DIS3 like 3'-5' exoribonuclease 2): Nephroblastoma (ORPHA:654, frequent)
- GPC3 (glypican 3): Simpson-Golabi-Behmel syndrome type 1 (OMIM:312870); Nephroblastoma (ORPHA:654, frequent)
- H19 (H19 imprinted maternally expressed transcript): Nephroblastoma (ORPHA:654, frequent)
- KCTD1 (potassium channel tetramerization domain containing 1): Scalp-ear-nipple syndrome (ORPHA:2036, occasional)
- POU6F2 (POU class 6 homeobox 2): Nephroblastoma (ORPHA:654, frequent)
- REST (RE1 silencing transcription factor): Nephroblastoma (ORPHA:654, frequent)
- SLC6A17 (solute carrier family 6 member 17): intellectual developmental disorder, autosomal recessive 48 (OMIM:616269, 1/2); Progressive essential tremor-speech impairment-facial dysmorphism-intellectual disability-abnormal behavior syndrome (ORPHA:457212, occasional)
- TRIM28 (tripartite motif containing 28): Nephroblastoma (ORPHA:654, frequent)
- TRIP13 (thyroid hormone receptor interactor 13): Nephroblastoma (ORPHA:654, frequent)
- WT1 (WT1 transcription factor): Nephroblastoma (ORPHA:654, frequent)
- ZEB2 (zinc finger E-box binding homeobox 2): Mowat-Wilson syndrome due to a ZEB2 point mutation (ORPHA:261552, very rare)
